Compound: KERACYANIN
Species: Homo sapiens
Database: DGIdb

Targets (7):
- BAK1 (BCL2 antagonist/killer 1): DTC
- BAX (BCL2 associated X, apoptosis regulator): DTC
- MAPK14 (mitogen-activated protein kinase 14): DTC
- MAPK11 (mitogen-activated protein kinase 11): DTC
- MAPK13 (mitogen-activated protein kinase 13): DTC
- MAPK12 (mitogen-activated protein kinase 12): DTC
- BCL2L11 (BCL2 like 11): DTC
